# increased urinary bladder transitional cell carcinoma incidence

Organism: Mus musculus
Source: Mouse Genome Informatics, Mammalian Phenotype annotations of single-gene genotypes

greater than the expected number of a malignant neoplasm of the transitional epithelial layer of the urinary bladder, occurring in a specific population in a given time period

Genes whose perturbation gives this phenotype (1):
- Htatip2 (HIV-1 Tat interactive protein 2): Htatip2<tm1Hx>/Htatip2<+> PMID:14695192

Identifier: MP:0009551
Parent terms: is a increased urinary bladder carcinoma incidence
